Organism: Rattus norvegicus
Source: Gene Ontology annotations
Aspect: molecular function
Evidence codes: IBA biological aspect of ancestor; IDA direct assay; IEA electronic annotation; IMP mutant phenotype; ISO sequence orthology; ISS sequence or structural similarity; TAS traceable author statement

Genes annotated directly (31):
- Acadl (acyl-CoA dehydrogenase, long chain): enables, IDA PMID:3968063; IEA; IBA
- Acadm (acyl-CoA dehydrogenase medium chain): enables, IDA PMID:3968063; IEA
- Acads (acyl-CoA dehydrogenase short chain): enables, IDA PMID:3968063; IEA
- Acadvl (acyl-CoA dehydrogenase, very long chain): enables, IDA PMID:1730632; IEA; ISO
- Acox1 (acyl-CoA oxidase 1): enables, IDA PMID:11872165; IEA; IBA
- Acox2 (acyl-CoA oxidase 2): enables, IDA PMID:8654595; IEA; IBA
- Acox3 (acyl-CoA oxidase 3, pristanoyl): enables, IDA PMID:8026493; IDA PMID:8654595; IBA; IEA
- Aifm2 (AIF family member 2, ferroptosis suppressor): enables, IBA; IEA; ISO
- Aox1 (aldehyde oxidase 1): enables, IEA; ISS; ISO
- Cyb5r3 (cytochrome b5 reductase 3): enables, IDA PMID:14609324; ISO
- Cyb5r4 (cytochrome b5 reductase 4): enables, IDA PMID:11913972
- Dld (dihydrolipoamide dehydrogenase): enables, IDA PMID:3753688; IEA; IBA
- Dmgdh (dimethylglycine dehydrogenase): enables, TAS PMID:15358367; IDA PMID:6163778; IDA PMID:8621665
- Dpyd (dihydropyrimidine dehydrogenase): enables, ISO
- Etfa (electron transfer flavoprotein subunit alpha): enables, IEA; IBA; ISO
- Etfdh (electron transfer flavoprotein dehydrogenase): enables, ISO
- Foxred2 (FAD-dependent oxidoreductase domain containing 2): enables, ISO
- Gcdh (glutaryl-CoA dehydrogenase): enables, IDA PMID:6895440; IEA; IBA
- Gfer (growth factor, augmenter of liver regeneration): enables, ISS; IBA; ISO
- Gsr (glutathione-disulfide reductase): enables, IDA PMID:237922; IEA; IBA
- Hacl2 (2-hydroxyacyl-CoA lyase 2): enables, IBA
- Maoa (monoamine oxidase A): enables, IDA PMID:11754741; IMP PMID:11754741
- Maob (monoamine oxidase B): enables, IDA PMID:18424170
- Mtrr (5-methyltetrahydrofolate-homocysteine methyltransferase reductase): enables, ISS; IBA; ISO
- Ndor1 (NADPH dependent diflavin oxidoreductase 1): enables, IBA; IEA
- Nos1 (nitric oxide synthase 1): enables, IDA PMID:1383204; IDA PMID:14966111; IDA PMID:17029414; IEA; 1 more
- Nos2 (nitric oxide synthase 2): enables, IEA; IBA; ISO
- Nos3 (nitric oxide synthase 3): enables, IEA; IBA
- Por (cytochrome p450 oxidoreductase): enables, IMP PMID:16928691; IBA; IEA
- Sardh (sarcosine dehydrogenase): enables, IDA PMID:6163778; IDA PMID:9839943
- Xdh (xanthine dehydrogenase): enables, IDA PMID:15878860; IEA; ISS; ISO

Genes annotated directly: enables, IEA (33):
Acad10 Acad11 Acad8 Acad9 Acadsb Agps Chdh Coq6 D2hgdh Dhcr24 Dus1l Dus2 Dus3l Dus4l Fmo1 Fmo13 Fmo2 Fmo3 Fmo4 Fmo5 Fmo6 Fmo9 Fmol Ivd Kmo
Ldhd Mto1 Pipox Sdha Sqle Txnrd1 Txnrd2 Txnrd3

Genes annotated directly: enables, IEA; ISO (4):
- Kdm1a (lysine demethylase 1A)
- Cybb (cytochrome b-245 beta chain)
- Kdm1b (lysine demethylase 1B)
- Mthfr (methylenetetrahydrofolate reductase)

Genes annotated directly: enables, IEA; ISS (4):
Aox4, Aox3, Aox2, Gulo

Further genes annotated to more specific terms (23):
Acoxl, Mmachc, Ero1a, Steap4, Prodh2, Pcyox1, Dao, Sqor, Ddo, Cry1, Qsox1, Ero1b, Aifm1, Steap3, Mical3, Prodh1, Cry2, Cyb5r1, Mical2, Duox1, Mical1, Nqo2, Cyb5r2

GO term: flavin adenine dinucleotide binding
Binding to FAD, flavin-adenine dinucleotide, the coenzyme or the prosthetic group of various flavoprotein oxidoreductase enzymes, in either the oxidized form, FAD, or the reduced form, FADH2.
Identifier: GO:0050660
Synonyms: FAD or FADH2 binding; flavine-adenine dinucleotide binding
Parent terms: is a nucleotide binding; is a anion binding
Child terms with annotated genes: FAD binding (47)
